Organism: Mus musculus
Source: Gene Ontology annotations
Aspect: biological process
Evidence codes: IBA biological aspect of ancestor; IDA direct assay; IEA electronic annotation; IGI genetic interaction; IMP mutant phenotype; ISO sequence orthology; ISS sequence or structural similarity; TAS traceable author statement

Genes annotated directly (98):
- Actb (actin, beta): involved in, IBA; ISO
- Adcy1 (adenylate cyclase 1): acts upstream of or within, IMP (occurs in retinal ganglion cell; occurs in superior colliculus) PMID:17229090; IMP (occurs in retinal ganglion cell; occurs in lateral geniculate nucleus) PMID:17229090
- Afg3l2 (AFG3-like AAA ATPase 2): acts upstream of or within, IMP (occurs in muscle cell; occurs in gastrocnemius muscle) PMID:2917690 | involved in, ISS; IEA; ISO
- Amigo1 (adhesion molecule with Ig like domain 1): acts upstream of or within, ISO PMID:12629050 | involved in, ISO; IEA
- Ank3 (ankyrin 3, epithelial): involved in, IMP PMID:11724816
- Apc (APC, WNT signaling pathway regulator): acts upstream of or within, IMP (occurs in neuron; occurs in dorsal root ganglion) PMID:15207235; IGI with Wnt3a (occurs in dorsal root ganglion) PMID:18716223; IMP (occurs in dorsal root ganglion) PMID:18716223
- App (amyloid beta precursor protein): acts upstream of or within, IMP (occurs in CNS neuron (sensu Vertebrata); occurs in hippocampus) PMID:9390996 | involved in, IBA
- Ark2c (arkadia (RNF111) C-terminal like ring finger ubiquitin ligase 2C): acts upstream of or within, IMP PMID:23610558
- Atl1 (atlastin GTPase 1): involved in, ISS; ISO
- Atp8a2 (ATPase, aminophospholipid transporter-like, class I, type 8A, member 2): acts upstream of or within, IMP (occurs in spinal cord) PMID:1634998
- Bcl11b (B cell leukemia/lymphoma 11B): acts upstream of or within, IMP (occurs in motor neuron; occurs in cerebral cortex) PMID:15664173; IMP (occurs in motor neuron; occurs in spinal cord) PMID:15664173; IMP (occurs in motor neuron; occurs in diencephalon internal capsule) PMID:15664173
- Bcl2 (B cell leukemia/lymphoma 2): acts upstream of or within, IMP PMID:9009190
- Brsk1 (BR serine/threonine kinase 1): involved in, IMP PMID:17482548; IBA
- Brsk2 (BR serine/threonine kinase 2): involved in, IMP PMID:17482548; IBA
- Cacna1f (calcium channel, voltage-dependent, alpha 1F subunit): acts upstream of or within, IMP (occurs in retina horizontal cell; occurs in retina) PMID:16155113; IMP (occurs in ON-bipolar cell; occurs in retina) PMID:16155113
- Cck (cholecystokinin): acts upstream of or within, IDA (occurs in neuron; occurs in nasal pit epithelium) PMID:15152034
- Cckar (cholecystokinin A receptor): acts upstream of or within, IMP (occurs in neuron; occurs in nasal pit epithelium) PMID:15152034
- Cdk5 (cyclin dependent kinase 5): acts upstream of or within, IMP (occurs in CNS neuron (sensu Vertebrata)) PMID:11163260 | involved in, IBA; IEA
- Cnp (2',3'-cyclic nucleotide 3' phosphodiesterase): acts upstream of or within, IMP PMID:12590258
- Cntnap1 (contactin associated protein-like 1): involved in, IMP (part of neuromuscular process; part of neuromuscular junction development, skeletal muscle fiber) PMID:28370195
- Cntnap2 (contactin associated protein-like 2): involved in, IMP (part of neuromuscular process; part of neuromuscular junction development, skeletal muscle fiber) PMID:28370195
- Creb1 (cAMP responsive element binding protein 1): acts upstream of or within, IMP PMID:11988169
- Ctnna2 (catenin alpha 2): involved in, IMP PMID:16691566
- Dclk1 (doublecortin-like kinase 1): acts upstream of or within, IMP (occurs in corpus callosum) PMID:16387639
- Dlx5 (distal-less homeobox 5): acts upstream of or within, IMP (occurs in CNS neuron (sensu Vertebrata); occurs in olfactory lobe) PMID:12533617
- Dock7 (dedicator of cytokinesis 7): involved in, IBA; ISO
- Drd2 (dopamine receptor D2): acts upstream of or within, IMP (occurs in CNS neuron (sensu Vertebrata); occurs in caudate-putamen) PMID:11438590
- Drgx (dorsal root ganglia homeobox): acts upstream of or within, IMP PMID:11498051
- Dst (dystonin): acts upstream of or within, IMP (occurs in medulla oblongata) PMID:1634998; IMP (occurs in spinal cord) PMID:1634998
- Dvl1 (dishevelled segment polarity protein 1): acts upstream of or within, IDA PMID:14734535
- Fam168b (family with sequence similarity 168, member B): acts upstream of or within, IMP PMID:20716133
- Fgfr2 (fibroblast growth factor receptor 2): acts upstream of or within, IMP PMID:17951031
- Flot1 (flotillin 1): acts upstream of or within, IMP (occurs in CNS neuron (sensu Vertebrata); occurs in hippocampus) PMID:19458231
- Gsk3b (glycogen synthase kinase 3 beta): acts upstream of or within, IGI with Wnt3a PMID:18716223
- Igsf3 (immunoglobulin superfamily, member 3): acts upstream of or within, IMP PMID:27328461
- Klf7 (Kruppel-like transcription factor 7 (ubiquitous)): acts upstream of or within, IMP PMID:15964824
- Litchi (long non-coding RNA in Chat intron): acts upstream of or within, IMP (occurs in spinal cord motor neuron) PMID:38433925
- Llgl1 (LLGL1 scribble cell polarity complex component): involved in, ISS; ISO
- Map1b (microtubule-associated protein 1B): acts upstream of or within, IGI with Mapt (occurs in CNS neuron (sensu Vertebrata); occurs in hippocampus) PMID:11891784 | involved in, IBA
- Map2 (microtubule-associated protein 2): acts upstream of or within, IGI with Map1b (occurs in CNS neuron (sensu Vertebrata); occurs in hippocampus) PMID:11891784; IMP (occurs in CNS neuron (sensu Vertebrata); occurs in hippocampus) PMID:11891784; IMP (occurs in hippocampal neuron) PMID:20600662
- Mapt (microtubule-associated protein tau): acts upstream of or within, IGI with Map1b (occurs in CNS neuron (sensu Vertebrata); occurs in hippocampus) PMID:11891784
- Myh10 (myosin, heavy polypeptide 10, non-muscle): acts upstream of or within, IMP (occurs in CNS neuron (sensu Vertebrata)) PMID:11283949
- Ndn (necdin, MAGE family member): acts upstream of or within, IMP (occurs in neuron) PMID:15649943; IMP (occurs in CNS neuron (sensu Vertebrata); occurs in future spinal cord) PMID:15972963; IMP (occurs in CNS neuron (sensu Vertebrata); occurs in medulla oblongata lateral wall) PMID:15972963; IMP (occurs in CNS neuron (sensu Vertebrata); occurs in cerebellum) PMID:15972963
- Nkx2-9 (NK2 homeobox 9): acts upstream of or within, IMP (occurs in spinal accessory motor neuron; occurs in future spinal cord) PMID:16267219
- Notch1 (notch 1): acts upstream of or within, IDA (occurs in sensory neuron) PMID:15598981; IMP (occurs in dopaminergic neuron; occurs in midbrain) PMID:16120638; IMP (occurs in dopaminergic neuron; occurs in corpus striatum) PMID:16120638
- Npr2 (natriuretic peptide receptor 2): involved in, IMP PMID:17954614; IMP PMID:30249793
- Nrn1 (neuritin 1): acts upstream of or within, ISO PMID:11163266
- Ntn1 (netrin 1): acts upstream of or within, IDA (occurs in CNS neuron (sensu Vertebrata); occurs in thalamus) PMID:10908620
- Ntn3 (netrin 3): acts upstream of or within, TAS PMID:10381568 | involved in, IEA
- Ntng1 (netrin G1): acts upstream of or within, IDA PMID:11804778 | involved in, IBA
- Ntng2 (netrin G2): acts upstream of or within, IDA PMID:11804778 | involved in, IBA
- Numb (NUMB endocytic adaptor protein): acts upstream of or within, IDA (occurs in sensory neuron) PMID:15598981; IMP (occurs in sensory neuron) PMID:15598981
- Numbl (numb-like): acts upstream of or within, IMP (occurs in sensory neuron) PMID:15598981
- Pak3 (p21 (RAC1) activated kinase 3): involved in, IMP PMID:21115725
- Pax6 (paired box 6): acts upstream of or within, IMP (occurs in CNS neuron (sensu Vertebrata); occurs in forebrain) PMID:15514979; IMP (occurs in dopaminergic neuron; occurs in forebrain) PMID:15514979
- Picalm (phosphatidylinositol binding clathrin assembly protein): involved in, IMP PMID:18842885; ISO
- Pip5k1c (phosphatidylinositol-4-phosphate 5-kinase, type 1 gamma): acts upstream of or within, IDA (occurs in granule cell; occurs in cerebellum granule cell layer) PMID:14741049
- Pitpna (phosphatidylinositol transfer protein, alpha): involved in, IMP PMID:16244667
- Plppr4 (phospholipid phosphatase related 4): involved in, IBA; ISO
- Pou4f2 (POU domain, class 4, transcription factor 2): acts upstream of or within, IMP (occurs in retinal ganglion cell; occurs in neural retinal epithelium) PMID:10357904
- Prickle1 (prickle planar cell polarity protein 1): involved in, IMP PMID:25190059
- Ptpn11 (protein tyrosine phosphatase, non-receptor type 11): acts upstream of or within, IMP PMID:12482708
- Ptprz1 (protein tyrosine phosphatase receptor type Z, polypeptide 1): acts upstream of or within, IDA PMID:10234020; IDA PMID:12700241
- Rab10 (RAB10, member RAS oncogene family): involved in, ISS; ISO
- Rab3a (RAB3A, member RAS oncogene family): acts upstream of or within, IMP (occurs in embryo) PMID:11359932; IMP (occurs in diaphragm) PMID:11359932 | involved in, IBA
- Rab8a (RAB8A, member RAS oncogene family): involved in, ISS; ISO; IEA
- Rtn4r (reticulon 4 receptor): acts upstream of or within, IDA PMID:11201742
- Ryk (receptor-like tyrosine kinase): acts upstream of or within, IGI with Wnt3a (occurs in neuron; occurs in dorsal root ganglion) PMID:15454084 | involved in, IBA; ISO
- Scn11a (sodium channel, voltage-gated, type XI, alpha): involved in, IMP PMID:22641814
- Sema4a (sema domain, immunoglobulin domain (Ig), transmembrane domain (TM) and short cytoplasmic domain, (semaphorin) 4A): involved in, IMP PMID:20043131
- Shtn1 (shootin 1): acts upstream of or within, ISO | involved in, ISS; ISO
- Slit1 (slit guidance ligand 1): acts upstream of or within, IDA PMID:12097499; IMP PMID:12097499
- Slit2 (slit guidance ligand 2): acts upstream of or within, IDA PMID:12097499; IMP PMID:12097499
- Slitrk1 (SLIT and NTRK-like family, member 1): acts upstream of or within, IDA PMID:14550773 | involved in, IBA; IEA
- Slitrk2 (SLIT and NTRK-like family, member 2): acts upstream of or within, IDA PMID:14550773 | involved in, IBA; IEA; ISO
- Slitrk3 (SLIT and NTRK-like family, member 3): acts upstream of or within, IDA PMID:14550773 | involved in, IBA; IEA
- Slitrk4 (SLIT and NTRK-like family, member 4): acts upstream of or within, IDA PMID:14550773 | involved in, IBA; IEA
- Slitrk5 (SLIT and NTRK-like family, member 5): acts upstream of or within, IDA PMID:14550773 | involved in, IBA; IEA
- Slitrk6 (SLIT and NTRK-like family, member 6): acts upstream of or within, IDA PMID:14550773 | involved in, IBA; IEA
- Smn1 (survival motor neuron 1): acts upstream of or within, IMP PMID:20176735 | involved in, IBA
- Spg11 (SPG11, spatacsin vesicle trafficking associated): acts upstream of or within, ISO | involved in, IBA
- Sptbn4 (spectrin beta, non-erythrocytic 4): acts upstream of or within, IMP (occurs in spinal cord) PMID:1634998
- Ssna1 (SS nuclear autoantigen 1): involved in, IMP PMID:30250060
- Stk11 (serine/threonine kinase 11): involved in, IMP PMID:17482548; ISO
- Stmn1 (stathmin 1): acts upstream of or within, IMP PMID:11839567
- Stxbp5 (syntaxin binding protein 5 (tomosyn)): involved in, TAS PMID:16787939
- Taok2 (TAO kinase 2): involved in, IGI with UniProtKB:Q9UL54 (occurs in cerebral cortex neuron) PMID:22683681; IMP (occurs in callosal sulcus; occurs in cerebral cortex neuron) PMID:22683681; IEA; ISO
- Tbce (tubulin-specific chaperone E): acts upstream of or within, IMP PMID:12446740
- Tnn (tenascin N): acts upstream of or within, IDA PMID:12812753
- Top2b (topoisomerase (DNA) II beta): acts upstream of or within, IMP PMID:10615047
- Trim46 (tripartite motif-containing 46): acts upstream of or within, IDA PMID:26671463; IMP PMID:26671463 | involved in, IBA
- Tspan7 (tetraspanin 7): acts upstream of or within, IMP PMID:27328461
- Uchl1 (ubiquitin carboxy-terminal hydrolase L1): acts upstream of or within, IMP (occurs in sensory neuron; occurs in gracilis muscle) PMID:1630580
- Ulk1 (unc-51 like kinase 1): acts upstream of or within, IDA PMID:15014045 | involved in, IEA
- Vax2 (ventral anterior homeobox 2): acts upstream of or within, IMP (occurs in eye) PMID:11830579
- Wnt3a (WNT family member 3A): acts upstream of or within, IDA (occurs in neuron; occurs in dorsal root ganglion) PMID:15454084; IGI with Ryk (occurs in neuron; occurs in dorsal root ganglion) PMID:15454084
- Wnt5a (WNT family member 5A): involved in, IDA (occurs in midbrain) PMID:23517308
- Zdhhc17 (zinc finger, DHHC domain containing 17): involved in, IMP PMID:26232532; IBA

Genes annotated directly: involved in, IBA (13):
- Isl2 (insulin related protein 2 (islet 2))
- Map1a (microtubule-associated protein 1 A)
- Celsr3 (cadherin, EGF LAG seven-pass G-type receptor 3)
- Aplp2 (amyloid beta precursor-like protein 2)
- Fat4 (FAT atypical cadherin 4)
- Map1s (microtubule-associated protein 1S)
- Aplp1 (amyloid beta precursor like protein 1)
- Celsr2 (cadherin, EGF LAG seven-pass G-type receptor 2)
- Isl1 (ISL1 transcription factor, LIM/homeodomain)
- Acte1 (actin, epsilon 1)
- Actg1 (actin, gamma, cytoplasmic 1)
- Celsr1 (cadherin, EGF LAG seven-pass G-type receptor 1)
- Actbl2 (actin, beta-like 2)

Genes annotated directly: involved in, ISO (6):
Kalrn, Snap91, Igf1r, Als2, Cntn2, Dock4

Genes annotated directly: involved in, IEA (4):
- Spast (spastin)
- Dcc (DCC netrin 1 receptor)
- Nefh (neurofilament, heavy polypeptide)
- Ulk2 (unc-51 like kinase 2)

Further genes annotated to more specific terms (278):
Ablim1, Adam17, Adarb1, Alcam, Apbb1, Apbb2, Arhgap35, Arhgef25, Arhgef28, Artn, Arx, Atg7, Atoh1, Auts2, B3gnt2, B4galt5, B4galt6, B4gat1, Bdnf, Bhlhe22, Bmp7, Bmpr1b, Boc, Bsg, C9orf72,
Cd2ap, Cdh11, Cdh4, Cdk5r1, Cdk5r2, Chl1, Chn1, Chrnb2, Cntn1, Cntn5, Cntn6, Cobl, Col25a1, Crppa, Csf1r, Cttn, Cxcl12, Cxcr4, Cyfip1, Cyfip2, Dag1, Dcx, Diaph1, Diaph2, Dpysl5,
Draxin, Dscam, Dscaml1, Ece1, Edn1, Edn2, Edn3, Ednra, Efna1, Efna2, Efna3, Efna4, Efna5, Efnb1, Efnb2, Efnb3, Egr2, Emb, Enah, Epha10, Epha3, Epha4, Epha5, Epha6, Epha7,
Epha8, Ephb1, Ephb2, Ephb3, Ephb6, Erbb2, Etv1, Etv4, Evl, Evx1, Ext1, Fbxo45, Fezf1, Fgf8, Fgfr3, Flrt2, Flrt3, Foxb1, Foxd1, Foxg1, Foxp1, Fzd3, Gap43, Gas1, Gata3,
Gbx1, Gbx2, Gdf7, Gdnf, Gfra3, Gli2, Gli3, Grcc10, Hdac6, Hmcn2, Hoxa1, Hoxa2, Igfals, Itga4, Itgb1, Kif5c, Kifbp, L1cam, Lama1, Lama2, Lama3, Lama5, Lamb1, Lamb2, Lamb3,
Lamc1, Lamc2, Lamc3, Lgi1, Lgr4, Lhx1, Lhx2, Lhx3, Lhx4, Lhx9, Lmo4, Lmtk2, Lmx1a, Lrp1, Lrp2, Mapk8ip3, Matn2, Mef2c, Megf9, Mir124a-1, Mir124a-2, Mir200a, Mir200b, Mir200c, Mir376a,
Mir9-1, Mir9-2, Mir9-3, Mnx1, Mycbp2, Myot, Mypn, Ncam1, Ndel1, Ndp, Nectin1, Nell2, Neo1, Neurog2, Nexn, Nfasc, Nfib, Nfix, Ngfr, Nin, Nkx2-1, Nlgn3, Nog, Notch3, Nptn,
Nptx1, Nr2e1, Nr4a2, Nr4a3, Nrcam, Nrp1, Nrp2, Ntf3, Ntn4, Ntn5, Ntrk1, Or10a4, Or8a1b, Otx2, Pafah1b1, Palld, Pcdhac2, Pgrmc1, Phox2b, Pla2g10, Plxna3, Plxna4, Pmp22, Pou4f3, Ppp1r8,
Prdm8, Prkca, Prkg1, Prtg, Ptch1, Pten, Ptk2, Ptprh, Ptprj, Ptprm, Ptpro, Rac1, Rac3, Raph1, Reln, Ric1, Robo1, Robo2, Robo3, Rpl24, Rtn4rl1, Runx3, Scn1b, Sema3a, Sema3b,
Sema3c, Sema3d, Sema3e, Sema3f, Sema3g, Sema4b, Sema4c, Sema4d, Sema4f, Sema4g, Sema5a, Sema5b, Sema6a, Sema6b, Sema6c, Sema6d, Sema7a, Septin7, Shh, Slc25a46, Slc9a6, Slit3, Smad4, Smo, Spg21,
Stxbp1, Szt2, Tctn1, Tenm1, Tenm2, Tenm3, Tenm4, Tgfb2, Trio, Tsku, Ttc8, Tubb3, Unc5a, Unc5b, Unc5c, Unc5d, Usp33, Usp9x, Vangl2, Vasp, Vax1, Vcl, Vegfa, Wdr47, Wnt3,
Wnt7b, Zeb2, Zic2

GO term: axonogenesis
De novo generation of a long process of a neuron, including the terminal branched region. Refers to the morphogenesis or creation of shape or form of the developing axon, which carries efferent (outgoing) action potentials from the cell body towards target cells.
Identifier: GO:0007409
Synonyms: axon morphogenesis; neuron long process generation
Parent terms: is a neuron projection morphogenesis; part of cell morphogenesis involved in neuron differentiation; part of axon development
Child terms with annotated genes: axon guidance (255); axon target recognition (4); central nervous system neuron axonogenesis (44); collateral sprouting (16); axon extension (43); peripheral nervous system neuron axonogenesis (5); axonogenesis involved in innervation (11); axon arborization (1)
